Organism: Homo sapiens
Source: Harmonizome dataset TISSUES Curated Tissue Protein Expression Evidence Scores
Set type: tissue
Association: protein-tissue associations by integrating evidence from manual literature curation
Measurement: association by literature curation

Genes (71):
HPGDS, SOX14, TOR1A, RBP7, TARDBP, ZNF442, GBGT1, EFS, NDUFS1, ABHD5, ANKRD42, GFRA3, BMPR2, AKAP8L, ROM1, ZNG1B, KCNMA1, GM2A, TAF13, SLC16A4, ADCY3, ZNF324B, RASGEF1A, KIF1B, LAT2,
MAPKAP1, SDHA, PDE4C, UFL1, MLH1, LANCL3, ANO10, VASP, CHRNA6, GSS, CANT1, LMBRD1, CALB1, COX10, SPRY2, MDH1, DCTN6, RSL1D1, C1QTNF3, ANGPT2, ZSCAN1, UBE4B, EML2, ATIC, KCTD18,
CHRNB3, UBE2F, TDRD5, GFRA1, RBM4B, THAP10, ZNF439, TMEM220, TRAF1, LSM1, SLC18A2, VMA22, SUN1, S1PR1, JMY, KLF4, OMA1, PIP4P1, PTPRR, ZNF34, NOTO

Gene set: substantia nigra
The substantia nigra is located in the mesencephalon (mid brain) region of the brain. It is part of the basal ganglia. (BRENDA Tissue and Enzyme Source Ontology, BTO_0000143)
